GO term: positive regulation of Schwann cell proliferation
Species: Homo sapiens
Database: Gene Ontology annotations
Description: Any process that increases the frequency or rate of the multiplication or reproduction of Schwann cells, resulting in the expansion of their population. Schwann cells are a type of glial cell in the peripheral nervous system.
Identifier: GO:0010625
Parent terms: is a regulation of Schwann cell proliferation; is a positive regulation of glial cell proliferation
Regulates: positively regulates Schwann cell proliferation
Aspect: biological process
Evidence codes: ISS sequence or structural similarity

Genes annotated directly (2):
- MIR221 (microRNA 221): involved in, ISS
- MIR222 (microRNA 222): involved in, ISS
